Organism: Saccharomyces cerevisiae S288C
Source: Saccharomyces Genome Database phenotype annotations

Genes whose perturbation gives this phenotype (1):
- CDC37 (Hsp90 co-chaperone CDC37): reduction of function, classical genetics, Slt2p phosphorylation occurs much earlier than in wt cells after treatment with CFW but only reaches PMID:17220467

Phenotype: protein/peptide modification: increased rate (Calcofluor White)
Parent terms: is a protein/peptide modification: increased rate
